Organism: Homo sapiens
Source: Alliance of Genome Resources disease annotations
Evidence codes: IAGP association of genotype and phenotype; IEA electronic annotation

Associated genes (3):
- JUP (junction plakoglobin): implicated via orthology, IEA based on Jup (Mmu)
- KRT1 (keratin 1): implicated, IAGP PMID:11286616; IAGP | implicated via orthology, IEA based on Krt1 (Mmu)
- KRT10 (keratin 10): implicated, IAGP PMID:7512983; IAGP | implicated via orthology, IEA based on Krt10 (Mmu)

Disease: epidermolytic hyperkeratosis
An ichthyosis that is characterized by generalized erythema, skin blisters and skin fragility, manifested at birth.
Identifier: DOID:4603
Synonyms: BCIE; BIE; bullous congenital ichthyosiform erythroderma; bullous erythroderma ichthyosiforme; bullous erythroderma ichthyosiformis congenita of Brocq; bullous ichthyosiform erythroderma
Parent terms: is a ichthyosis; is a Genetic Skin Diseases
Child terms with annotated genes: epidermolytic hyperkeratosis 1 (1); epidermolytic hyperkeratosis 2 (1)
